Organism: Caenorhabditis elegans
Source: WormEnrichr library GO Molecular Function AutoRIF Predicted zscore
Set type: genes predicted for the term from their co-expression with genes already linked to it

Genes (200):
fhod-1 T20F5.4 nlr-1 kal-1 cdh-3 pqn-73 set-16 mab-20 F07C6.4 fmi-1 Y39G10AR.11 egl-46 rga-2 dex-1 let-526 gei-13 ifa-3 C09F5.1 ptp-1 tln-1 daf-19 din-1 chd-3 dgn-1 hbl-1
sup-26 R03H10.2 ceh-48 T28D6.4 grdn-1 lgl-1 apl-1 lrch-1 vab-1 jac-1 crb-1 cdh-9 hlb-1 plx-2 apa-2 sma-9 smp-1 src-1 ajm-1 F14B4.1 fmil-1 dep-1 F11D5.1 syd-1 vab-3
cwn-2 slo-1 scd-1 aex-3 gpb-1 bam-2 ced-11 bug-1 ccep-290 set-19 gei-4 ptp-3 rpm-1 cdh-4 C08G9.2 coh-1 F47G4.4 sma-1 aqp-2 che-3 jmjd-3.1 cfi-1 lrp-2 Y64G10A.7 cdh-1
magi-1 Y67D8C.9 W03G11.4 lin-17 klc-2 C16H3.3 C06B8.7 ceh-20 tol-1 dys-1 dlg-1 mel-11 ftt-2 F52G3.1 osg-1 dip-2 ncx-3 ptr-25 ddr-1 dpy-17 sax-7 ncam-1 dsh-1 gogo-1 B0198.3
cbp-1 syd-9 rig-1 ephx-1 rhgf-2 dpy-22 zag-1 pac-1 atf-2 madd-2 ddr-2 sam-10 C02B10.3 plx-1 chd-7 pros-1 Y75B8A.6 chts-1 K09F5.6 ttbk-7 wrk-1 unc-73 col-76 cam-1 ssl-1
tag-273 hmp-1 zfp-1 egl-27 mig-38 clec-78 sdn-1 gei-8 rin-1 col-121 agr-1 C52B9.8 cnt-2 tag-278 sax-3 igcm-1 unc-33 unc-6 mig-10 miz-1 F10G8.8 fln-2 F33G12.6 mig-6 hmr-1
ZK287.1 C11E4.6 egl-30 dpy-27 atgp-1 mig-15 F46H5.4 ldb-1 T19C4.1 W06H8.6 ttyh-1 ttx-1 F53B3.5 afd-1 shn-1 zoo-1 twk-11 sup-37 D2005.6 ten-1 lron-11 unc-44 nsy-4 syg-1 syg-2
rga-9 alg-1 max-1 F54C8.6 spc-1 lin-59 ebax-1 dyf-7 cutl-28 F26F12.3 R09E10.5 zfh-2 pqn-41 F38B6.6 frm-5.1 tsp-17 unc-5 igcm-3 C35E7.4 toca-1 nab-1 lam-2 unc-70 dpy-21 syd-2

Gene list: Rho guanyl-nucleotide exchange factor activity (GO:0005089)
